hepatocyte growth factor binding
Bos taurus, Gene Ontology annotations

Binding to a hepatocyte growth factor.

Identifier: GO:0036458
Synonyms: HGF binding
Parent terms: is a growth factor binding
Aspect: molecular function
Evidence codes: ISS sequence or structural similarity

Genes annotated directly (1):
- SRPX2 (sushi repeat containing protein X-linked 2): enables, ISS
